PMC5727433-41467 2017 2029 MOESM3 ESM.xls-Sheet1-Supplementary Data 1 DUB shRNA List Used In This Study ZUP1
Homo sapiens, Enrichr library Rummagene transcription factors

Study: PMC5727433
Set type: gene sets mined from supplementary tables of open-access papers
Resource: https://rummagene.com/

Genes (99):
- ATXN3 (ataxin 3)
- BRCC3 (BRCA1/BRCA2-containing complex subunit 3)
- COPS5 (COP9 signalosome subunit 5)
- CYLD (CYLD lysine 63 deubiquitinase)
- JOSD1 (Josephin domain containing 1)
- JOSD2 (Josephin domain containing 2)
- OTUB1 (OTU deubiquitinase, ubiquitin aldehyde binding 1)
- OTUB2 (OTU deubiquitinase, ubiquitin aldehyde binding 2)
- OTUD1 (OTU deubiquitinase 1)
- OTUD4 (OTU deubiquitinase 4)
- OTUD5 (OTU deubiquitinase 5)
- OTUD6A (OTU deubiquitinase 6A)
- OTUD6B (OTU deubiquitinase 6B)
- OTUD7A (OTU deubiquitinase 7A)
- OTUD7B (OTU deubiquitinase 7B)
- PAN2 (poly(A) specific ribonuclease subunit PAN2)
- PSMD14 (proteasome 26S subunit, non-ATPase 14)
- STAMBP (STAM binding protein)
- STAMBPL1 (STAM binding protein like 1)
- TAF1D (TATA-box binding protein associated factor, RNA polymerase I subunit D)
- TNFAIP3 (TNF alpha induced protein 3)
- UCHL1 (ubiquitin C-terminal hydrolase L1)
- UCHL3 (ubiquitin C-terminal hydrolase L3)
- USP1 (ubiquitin specific peptidase 1)
- USP10 (ubiquitin specific peptidase 10)
- USP11 (ubiquitin specific peptidase 11)
- USP12 (ubiquitin specific peptidase 12)
- USP13 (ubiquitin specific peptidase 13)
- USP14 (ubiquitin specific peptidase 14)
- USP15 (ubiquitin specific peptidase 15)
- USP16 (ubiquitin specific peptidase 16)
- USP17L1 (ubiquitin specific peptidase 17 like family member 1)
- USP17L10 (ubiquitin specific peptidase 17 like family member 10)
- USP17L11 (ubiquitin specific peptidase 17 like family member 11)
- USP17L12 (ubiquitin specific peptidase 17 like family member 12)
- USP17L13 (ubiquitin specific peptidase 17 like family member 13)
- USP17L15 (ubiquitin specific peptidase 17 like family member 15)
- USP17L17 (ubiquitin specific peptidase 17 like family member 17)
- USP17L18 (ubiquitin specific peptidase 17 like family member 18)
- USP17L19 (ubiquitin specific peptidase 17 like family member 19)
- USP17L2 (ubiquitin specific peptidase 17 like family member 2)
- USP17L20 (ubiquitin specific peptidase 17 like family member 20)
- USP17L21 (ubiquitin specific peptidase 17 like family member 21)
- USP17L22 (ubiquitin specific peptidase 17 like family member 22)
- USP17L24 (ubiquitin specific peptidase 17 like family member 24)
- USP17L25 (ubiquitin specific peptidase 17 like family member 25)
- USP17L26 (ubiquitin specific peptidase 17 like family member 26)
- USP17L27 (ubiquitin specific peptidase 17 like family member 27)
- USP17L28 (ubiquitin specific peptidase 17 like family member 28)
- USP17L29 (ubiquitin specific peptidase 17 like family member 29)
- USP17L3 (ubiquitin specific peptidase 17 like family member 3)
- USP17L30 (ubiquitin specific peptidase 17 like family member 30)
- USP17L4 (ubiquitin specific peptidase 17 like family member 4)
- USP17L5 (ubiquitin specific peptidase 17 like family member 5)
- USP17L6P (ubiquitin specific peptidase 17 like family member 6, pseudogene)
- USP17L7 (ubiquitin specific peptidase 17 like family member 7)
- USP17L8 (ubiquitin specific peptidase 17 like family member 8)
- USP18 (ubiquitin specific peptidase 18)
- USP19 (ubiquitin specific peptidase 19)
- USP2 (ubiquitin specific peptidase 2)
- USP20 (ubiquitin specific peptidase 20)
- USP21 (ubiquitin specific peptidase 21)
- USP22 (ubiquitin specific peptidase 22)
- USP25 (ubiquitin specific peptidase 25)
- USP26 (ubiquitin specific peptidase 26)
- USP28 (ubiquitin specific peptidase 28)
- USP29 (ubiquitin specific peptidase 29)
- USP3 (ubiquitin specific peptidase 3)
- USP30 (ubiquitin specific peptidase 30)
- USP31 (ubiquitin specific peptidase 31)
- USP32 (ubiquitin specific peptidase 32)
- USP33 (ubiquitin specific peptidase 33)
- USP34 (ubiquitin specific peptidase 34)
- USP35 (ubiquitin specific peptidase 35)
- USP36 (ubiquitin specific peptidase 36)
- USP37 (ubiquitin specific peptidase 37)
- USP39 (ubiquitin specific peptidase 39)
- USP4 (ubiquitin specific peptidase 4)
- USP40 (ubiquitin specific peptidase 40)
- USP41P (ubiquitin specific peptidase 41, pseudogene)
- USP42 (ubiquitin specific peptidase 42)
- USP44 (ubiquitin specific peptidase 44)
- USP46 (ubiquitin specific peptidase 46)
- USP47 (ubiquitin specific peptidase 47)
- USP48 (ubiquitin specific peptidase 48)
- USP49 (ubiquitin specific peptidase 49)
- USP5 (ubiquitin specific peptidase 5)
- USP50 (ubiquitin specific peptidase 50)
- USP51 (ubiquitin specific peptidase 51)
- USP53 (ubiquitin specific peptidase 53)
- USP54 (ubiquitin specific peptidase 54)
- USP6 (ubiquitin specific peptidase 6)
- USP7 (ubiquitin specific peptidase 7)
- USP8 (ubiquitin specific peptidase 8)
- USP9X (ubiquitin specific peptidase 9 X-linked)
- USP9Y (ubiquitin specific peptidase 9 Y-linked)
- USPL1 (ubiquitin specific peptidase like 1)
- VCPIP1 (valosin containing protein interacting protein 1)
- ZRANB1 (zinc finger RANBP2-type containing 1)
